IRX3 (iroquois homeobox 3)
Homo sapiens, ChEA3 tissue library, circulatory

Content: genes co-expressed with the factor in samples of this tissue

Co-expressed genes (300):
SMYD2, LDHD, OPLAH, ADAMTSL5, TENM2, SLC4A3, ALPK2, RP11-141C7.2, CFAP61, SLC25A4, LRRC2, B4GALNT3, PRSS45P, RPL3L, TATDN2P3, TNNC1, SNTA1, TNNI3, LARP4P, VXN, KLHL38, CKM, HMGCS2, HHATL, MYOM1,
QRFPR, CAV3, DUSP26, NKX2-5, HRC, TBX20, DAB1, TPST2P1, CKMT2, MAN1A2P1, LRRC14B, LMOD2, MYH7B, IRX4, RPL7P3, SLC19A2, ASB10, ATP1A3, ABRA, SLC26A9, MYOM2, MLF1, CPT1B, RBM24, RBM20,
RP11-666A20.3, ASB11, LARGE1, TUBB4BP5, MYOZ2, RORC, ROPN1B, RP11-693N9.1, TXLNB, CKB, DIPK1C, ART3, TRIM63, C10orf62, RETREG1, TMOD1, PACRG, PAIP2B, CH17-472G23.4, RP11-203L2.3, KBTBD13, EGF, AC009313.2, WNK2, AF121897.4,
COX6A2, SORBS1, C14orf180, TCAP, PIP5K1B, RP1-206D15.5, ITGA9, RNF207, ADCY5, PRSS42P, DHRS7C, DSP, PFKFB2, RPL5P14, MTUS2, DOK7, SPHKAP, PRSS50, WI2-1896O14.1, CRYM, RP11-96A1.4, ARIH2, CDIN1, PKP2, MFN2,
TPO, GPAT3, CRY2, IRX5, MYL3, LRRN1, USP2, MAPKAPK3, FBXO40, MYL2, TNNT2, KREMEN1, CASZ1, FABP3, CYP2J2, HMGN1P16, CFL1P3, RP11-56H7.2, MYH7, TNNI3K, SH3RF2, HFM1, RP11-618N24.1, FAM151A, OR6U2P,
TESC, GOT1, RP11-507J18.1, KCNH2, PPARGC1A, CACNB2, MPP2, RP11-648L3.1, SLC41A1, CTNNA3, ACE2, IGSF9B, TPPP2, RD3L, RP11-83M16.4, SLC5A1, SPTB, MAP3K6, SLC8A1, PRDM16, RP11-30P21.2, PDZD2, GPR17, CCNB1IP1, LARP7P4,
OBSCN, AKT2, SLC45A4, SLC2A4, RPL21P47, RGL3, PGAM2, SDC4, CTNND2, PRSS44P, C10orf71, PRODH, KRABD3, MYBPC3, DSCAML1, DPF3, FHOD3, CBX7, CSNK1A1P1, GULOP, RP11-748L13.2, ADAM11, RP11-597M17.2, KLHL40, TACC2,
MYH14, POPDC2, RP11-174O3.3, DIRAS1, ADPRHL1, RP11-19P22.10, TATDN2P1, SACK1H, HAND1, CLCF1, GALNT17, DOCK3, NRAP, AKAP19, FXYD1, NDRG2, FHL2, RP11-588F10.1, FHIP1A, UBE2L2, ACTN2, PHYH, STXBP6, MICAL3, PNPLA7,
HSPB3, PPP1R14C, FN3K, SPRED2, KIF1A, RP11-1082L8.1, COQ8A, SMIM5, TRIM54, MXI1, GPRC5C, SMPX, NEXN, MDH1, MROH5, SLC2A3P2, YBX2, POPDC3, ADHFE1, APOBEC2, CLGN, FITM2, KY, NR4A3, KCNJ8,
TSPOAP1, TPM1, ARHGAP10, SRL, CRYAB, NMRK2, LRRC39, KLF15, HPR, RYR2, PMM1, PRKAA2, BMPR1AP1, PCDHGC5, MRAS, PARM1, IRX6, TNS1, CTD-2183H9.7, CTB-50L17.14, RP11-541H12.1, MLIP, PTP4A3, GATA4, PLIN5,
LPL, FNDC5, IP6K3, ETFB, NR4A1, RP11-1081M5.3, ACAT1, FXYD2, USP54, LCN10, RP4-597J3.1, RASL10B, IMPDH1P6, CCDC141, APOD, CASP9, SLC25A18, JPH1, MYO18B, RTP3, KCNQ3, MB, COBL, SLC25A12, RP11-93H12.3,
PRELID1P2, SYNDIG1, EPHX2, FGF1, AREG, ZNF239, UBE2V1P7, KLHL31, USP13, RP11-50O21.1, RP11-478B11.2, CAP2, SLC27A6, DMD, DES, OBSL1, SLC6A8, PLCXD3, TMEM164, PER1, AASS, IRS1, GKAP1, RP11-315D13.1, RBFOX1
